# FGF2

Organism: Homo sapiens
Source: miEAA, miRTarBase mature

microRNAs (103):
hsa-miR-144-3p hsa-miR-1468-3p hsa-miR-607 hsa-miR-186-5p hsa-miR-887-5p hsa-miR-376a-3p hsa-miR-152-3p hsa-miR-7157-5p hsa-miR-4524a-5p hsa-miR-5589-3p hsa-miR-4310 hsa-miR-6853-3p hsa-miR-7-2-3p hsa-miR-3671 hsa-miR-181c-3p hsa-miR-708-3p hsa-miR-363-3p hsa-miR-646 hsa-miR-195-5p hsa-miR-302a-5p hsa-miR-4659a-3p hsa-miR-4670-3p hsa-miR-203a-3p hsa-miR-6733-5p hsa-miR-7-1-3p
hsa-miR-103a-3p hsa-miR-545-3p hsa-miR-15a-5p hsa-miR-4643 hsa-miR-5697 hsa-miR-582-5p hsa-miR-199a-3p hsa-miR-4524b-5p hsa-miR-196a-3p hsa-miR-6504-3p hsa-miR-6513-5p hsa-miR-466 hsa-miR-92a-3p hsa-miR-3153 hsa-miR-140-5p hsa-miR-1276 hsa-miR-600 hsa-miR-222-5p hsa-miR-6074 hsa-miR-548p hsa-miR-192-5p hsa-miR-7109-3p hsa-miR-497-5p hsa-miR-3691-3p hsa-miR-3935
hsa-miR-506-5p hsa-miR-495-3p hsa-miR-627-3p hsa-miR-2278 hsa-miR-1284 hsa-miR-3148 hsa-miR-16-5p hsa-miR-4729 hsa-miR-107 hsa-miR-5003-3p hsa-miR-548c-3p hsa-miR-6838-5p hsa-miR-6739-5p hsa-miR-892c-5p hsa-miR-4659b-3p hsa-miR-15b-5p hsa-miR-759 hsa-miR-450a-1-3p hsa-miR-376b-3p hsa-miR-101-3p hsa-miR-5688 hsa-miR-26b-3p hsa-miR-152-5p hsa-miR-424-5p hsa-miR-1976
hsa-miR-5695 hsa-miR-577 hsa-miR-25-3p hsa-miR-132-3p hsa-miR-451b hsa-miR-205-3p hsa-miR-4668-5p hsa-miR-562 hsa-miR-4789-3p hsa-miR-3913-5p hsa-miR-195-3p hsa-miR-92b-3p hsa-miR-199b-3p hsa-miR-215-5p hsa-miR-4291 hsa-miR-1305 hsa-miR-936 hsa-miR-3529-3p hsa-miR-32-5p hsa-miR-367-3p hsa-miR-3122 hsa-miR-3686 hsa-miR-1206 hsa-miR-155-5p hsa-miR-3927-3p
hsa-miR-3129-5p hsa-miR-6831-5p hsa-miR-503-5p
